GO term: positive regulation of telomere maintenance via telomerase
Species: Homo sapiens
Database: Gene Ontology annotations
Description: Any process that activates or increases the frequency, rate or extent of the addition of telomeric repeats by telomerase.
Identifier: GO:0032212
Synonyms: up regulation of telomere maintenance via telomerase activity; up-regulation of telomere maintenance via telomerase activity; upregulation of telomere maintenance via telomerase activity
Parent terms: is a regulation of telomere maintenance via telomerase; is a positive regulation of telomere maintenance via telomere lengthening; is a positive regulation of DNA biosynthetic process
Regulates: positively regulates telomere maintenance via telomerase
Aspect: biological process
Evidence codes: IC inferred by curator; IDA direct assay; IEA electronic annotation; IMP mutant phenotype; ISS sequence or structural similarity; TAS traceable author statement

Genes annotated directly (23):
- FBXO4 (F-box protein 4): involved in, IMP PMID:16275645; IC (has input TERF1) PMID:24389012
- CCT8 (chaperonin containing TCP1 subunit 8): acts upstream of, IMP PMID:25467444
- DKC1 (dyskerin pseudouridine synthase 1): acts upstream of, IDA PMID:23685356; IMP PMID:25467444
- CCT4 (chaperonin containing TCP1 subunit 4): acts upstream of, IMP PMID:25467444
- TNKS (tankyrase): involved in, IMP PMID:11739745; IDA (has input TERT) PMID:12782650; IDA PMID:18221737; IEA
- CTNNB1 (catenin beta 1): acts upstream of, ISS (occurs in embryonic stem cell)
- WRAP53 (WD repeat containing antisense to TP53): acts upstream of, IDA PMID:23685356
- ATR (ATR checkpoint kinase): involved in, ISS
- PARN (poly(A)-specific ribonuclease): involved in, IMP PMID:26482878; IMP (has input RNAcentral:URS00004A7003_9606) PMID:26950371
- POT1 (protection of telomeres 1): involved in, IMP PMID:12768206; IMP PMID:12781132; IDA PMID:17237768
- CCT5 (chaperonin containing TCP1 subunit 5): acts upstream of, IMP PMID:25467444
- TCP1 (t-complex 1): acts upstream of, IMP PMID:25467444 | involved in, IEA
- PTGES3 (prostaglandin E synthase 3): involved in, IDA PMID:19740745
- CCT2 (chaperonin containing TCP1 subunit 2): acts upstream of, IMP (has input WRAP53) PMID:25467444 | involved in, IEA
- TNKS2 (tankyrase 2): involved in, TAS PMID:11739745; IEA
- HNRNPA1 (heterogeneous nuclear ribonucleoprotein A1): involved in, IDA PMID:23935072
- ATM (ATM serine/threonine kinase): involved in, ISS; IEA
- HSP90AA1 (heat shock protein 90 alpha family class A member 1): involved in, TAS PMID:19740745
- CCT7 (chaperonin containing TCP1 subunit 7): acts upstream of, IMP PMID:25467444 | involved in, IEA
- HNRNPD (heterogeneous nuclear ribonucleoprotein D): acts upstream of, ISS
- CCT6A (chaperonin containing TCP1 subunit 6A): acts upstream of, IMP PMID:25467444
- CCT3 (chaperonin containing TCP1 subunit 3): acts upstream of, IMP PMID:25467444
- NAF1 (nuclear assembly factor 1 ribonucleoprotein): acts upstream of, IMP PMID:27510903 | involved in, TAS PMID:22527283
